microRNA set: GO0060836 lymphatic endothelial cell differentiation
Species: Homo sapiens
Database: miEAA, miRWalk GO mature

microRNAs (28):
- hsa-miR-100-5p
- hsa-miR-101-3p
- hsa-miR-103a-3p
- hsa-miR-128-3p
- hsa-miR-129-5p
- hsa-miR-130a-3p
- hsa-miR-140-3p
- hsa-miR-141-3p
- hsa-miR-148b-3p
- hsa-miR-17-5p
- hsa-miR-181a-5p
- hsa-miR-181c-5p
- hsa-miR-192-5p
- hsa-miR-194-5p
- hsa-miR-19a-3p
- hsa-miR-19b-3p
- hsa-miR-200c-3p
- hsa-miR-20a-5p
- hsa-miR-21-5p
- hsa-miR-215-5p
- hsa-miR-26b-5p
- hsa-miR-302c-3p
- hsa-miR-335-5p
- hsa-miR-7-5p
- hsa-miR-877-5p
- hsa-miR-92a-3p
- hsa-miR-93-3p
- hsa-miR-93-5p
